Abcc9
Mus musculus, miEAA, miRTarBase mature

microRNAs (27):
- mmu-miR-1187
- mmu-miR-1198-5p
- mmu-miR-136-5p
- mmu-miR-190a-5p
- mmu-miR-194-5p
- mmu-miR-1954
- mmu-miR-290a-5p
- mmu-miR-292a-5p
- mmu-miR-297a-5p
- mmu-miR-297b-5p
- mmu-miR-297c-5p
- mmu-miR-298-5p
- mmu-miR-339-5p
- mmu-miR-363-5p
- mmu-miR-466a-5p
- mmu-miR-466d-5p
- mmu-miR-466e-5p
- mmu-miR-466i-5p
- mmu-miR-466k
- mmu-miR-466l-5p
- mmu-miR-466p-5p
- mmu-miR-511-3p
- mmu-miR-706
- mmu-miR-709
- mmu-miR-876-5p
- mmu-miR-883a-3p
- mmu-miR-883b-3p
